Paracoccidioides lutzii: curated Gene Ontology annotations
Source: UniProt-GOA
Evidence codes: IDA direct assay; ISS sequence or structural similarity

adhesion of symbiont to host cell (biological process, GO:0044650)
- TPI1 (Triosephosphate isomerase): involved in, IDA (occurs in kidney epithelium) in interaction with taxon 9534 PMID:17714474; involved in, IDA (occurs in pulmonary alveolar type 2 cell) in interaction with taxon 9606 PMID:17714474

glycolytic process (biological process, GO:0006096)
- TPI1: involved in, IDA PMID:17714474

regulation of entry of bacterium into host cell (biological process, GO:2000535)
- TPI1: involved in, IDA (occurs in pulmonary alveolar type 2 cell; occurs in kidney epithelium) PMID:17714474

extracellular matrix protein binding (molecular function, GO:1990430)
- TPI1: enables, IDA PMID:17714474

metallocarboxypeptidase activity (molecular function, GO:0004181)
- ECM14 (Inactive metallocarboxypeptidase ECM14): NOT enables, ISS

signal peptidase activity (molecular function, GO:0009003)
- SEC11 (Signal peptidase complex catalytic subunit SEC11): enables, ISS

triose-phosphate isomerase activity (molecular function, GO:0004807)
- TPI1: enables, IDA PMID:17714474

cytoplasm (cellular component, GO:0005737)
- TPI1: located in, IDA PMID:17714474

endoplasmic reticulum membrane (cellular component, GO:0005789)
- SEC11: located in, ISS

extracellular region (cellular component, GO:0005576)
- ECM14: located in, ISS

fungal-type cell wall (cellular component, GO:0009277)
- TPI1: located in, IDA PMID:17714474

vacuolar membrane (cellular component, GO:0005774)
- PAAG_01828 (Vacuolar membrane protease): located in, ISS

vacuole (cellular component, GO:0005773)
- ECM14: located in, ISS
